Organism: Homo sapiens
Source: Harmonizome dataset Pathway Commons Protein-Protein Interactions
Set type: interacting protein
Association: protein-protein associations from low-throughput or high-throughput protein-protein interaction data
Measurement: association by data aggregation

Genes (35):
- ARRB2 (arrestin beta 2)
- UBC (ubiquitin C)
- SFRP2 (secreted frizzled related protein 2)
- GNA14 (G protein subunit alpha 14)
- GNA15 (G protein subunit alpha 15)
- GNG5 (G protein subunit gamma 5)
- FRZB (frizzled related protein)
- DACT1 (dishevelled binding antagonist of beta catenin 1)
- ARR3 (arrestin 3)
- GNG8 (G protein subunit gamma 8)
- GNG13 (G protein subunit gamma 13)
- GNG4 (G protein subunit gamma 4)
- SFRP1 (secreted frizzled related protein 1)
- PORCN (porcupine O-acyltransferase)
- GNG12 (G protein subunit gamma 12)
- CTNNB1 (catenin beta 1)
- GNB2 (G protein subunit beta 2)
- TMED5 (transmembrane p24 trafficking protein 5)
- GNG10 (G protein subunit gamma 10)
- DVL2 (dishevelled segment polarity protein 2)
- ARRB1 (arrestin beta 1)
- GNB3 (G protein subunit beta 3)
- GNG7 (G protein subunit gamma 7)
- GNAQ (G protein subunit alpha q)
- GNG2 (G protein subunit gamma 2)
- GNG3 (G protein subunit gamma 3)
- DVL3 (dishevelled segment polarity protein 3)
- SFRP5 (secreted frizzled related protein 5)
- GNB4 (G protein subunit beta 4)
- GNB1 (G protein subunit beta 1)
- SFRP4 (secreted frizzled related protein 4)
- GNA11 (G protein subunit alpha 11)
- DVL1 (dishevelled segment polarity protein 1)
- CER1 (cerberus 1, DAN family BMP antagonist)
- SAG (S-antigen visual arrestin)

Gene list: WNT10B
wingless-type MMTV integration site family, member 10B. The WNT gene family consists of structurally related genes which encode secreted signaling proteins. These proteins have been implicated in oncogenesis and in several developmental processes, including regulation of cell fate and patterning during embryogenesis. This gene is a member of the WNT gene family. It may be involved in breast cancer, and its protein signaling is likely a molecular switch that governs adipogenesis. This protein is 96% identical to the mouse Wnt10b protein at the amino acid level. This gene is clustered with another family member, WNT1, in the chromosome 12q13 region. [provided by RefSeq, Jul 2008] (NCBI Entrez Gene Database, 7480)
Link: http://www.ncbi.nlm.nih.gov/gene/7480
